Transcription factor: Hoxa10 (homeobox A10)
Species: Mus musculus
Database: TFLink, small- and large-scale evidence

Targets (9):
Ccng1, Ccng2, Dkk1, Gata1, Gfi1, Hlf, Mylk, Phgdh, Tdo2
